Organism: Homo sapiens
Source: Harmonizome dataset Reactome Pathways
Set type: pathway
Association: protein-pathway associations from curated pathways
Measurement: association by literature curation

Genes (13):
- GIP (gastric inhibitory polypeptide)
- PCSK1 (proprotein convertase subtilisin/kexin type 1)
- SPCS3 (signal peptidase complex subunit 3)
- DPP4 (dipeptidyl peptidase 4)
- SPCS1 (signal peptidase complex subunit 1)
- SEC11A (SEC11 homolog A, signal peptidase complex subunit)
- FFAR1 (free fatty acid receptor 1)
- GATA4 (GATA binding protein 4)
- SPCS2 (signal peptidase complex subunit 2)
- GPR119 (G protein-coupled receptor 119)
- PAX6 (paired box 6)
- ISL1 (ISL LIM homeobox 1)
- SEC11C (SEC11 homolog C, signal peptidase complex subunit)

Gene set: Synthesis, secretion, and inactivation of Glucose-dependent Insulinotropic Polypeptide (GIP)
Link: http://www.reactome.org/PathwayBrowser/#/R-HSA-400511
